Organism: Mus musculus
Source: Mouse Genome Informatics, Mammalian Phenotype annotations of single-gene genotypes

Genes whose perturbation gives this phenotype (14):
- Agk (acylglycerol kinase): Agk<tm1.1Smoc>/Agk<tm1.1Smoc> PMID:31204281; Agk<em1Qiz>/Agk<em1Qiz> PMID:31204281
- Bach2 (BTB and CNC homology, basic leucine zipper transcription factor 2): Bach2<tm1a(EUCOMM)Wtsi>/Bach2<tm1a(EUCOMM)Wtsi>
- Bahd1 (bromo adjacent homology domain containing 1): Bahd1<tm2b(KOMP)Wtsi>/Bahd1<+>
- Card11 (caspase recruitment domain family, member 11): Card11<M7Btlr>/Card11<M7Btlr>; Card11<m8Btlr>/Card11<m8Btlr>; Card11<em1(IMPC)Ccpcz>/Card11<em1(IMPC)Ccpcz>
- Clpp (caseinolytic mitochondrial matrix peptidase proteolytic subunit): Clpp<tm1a(EUCOMM)Wtsi>/Clpp<tm1a(EUCOMM)Wtsi>
- Cog6 (component of oligomeric golgi complex 6): Cog6<tm1a(EUCOMM)Wtsi>/Cog6<tm1a(EUCOMM)Wtsi>
- Dcaf15 (DDB1 and CUL4 associated factor 15): Dcaf15<tm1a(EUCOMM)Hmgu>/Dcaf15<tm1a(EUCOMM)Hmgu>
- Diaph1 (diaphanous related formin 1): Diaph1<M1Btlr>/Diaph1<M1Btlr>
- Dph6 (diphthamine biosynthesis 6): Dph6<tm1a(KOMP)Wtsi>/Dph6<tm1a(KOMP)Wtsi>
- Gmds (GDP-mannose 4, 6-dehydratase): Gmds<tm1a(KOMP)Wtsi>/Gmds<tm1a(KOMP)Wtsi>
- Hbs1l (Hbs1-like (S. cerevisiae)): Hbs1l<tm1a(KOMP)Wtsi>/Hbs1l<tm1a(KOMP)Wtsi>
- Nek8 (NIMA (never in mitosis gene a)-related expressed kinase 8): Nek8<m1Btlr>/Nek8<m1Btlr>
- Nfkb2 (nuclear factor of kappa light polypeptide gene enhancer in B cells 2, p49/p100): Nfkb2<m3Btlr>/Nfkb2<m3Btlr>
- Tmem127 (transmembrane protein 127): Tmem127<tm1(KOMP)Wtsi>/Tmem127<tm1(KOMP)Wtsi>

Phenotype: decreased effector memory CD8-positive, alpha-beta T cell number
reduced number of CD8-positive, alpha beta memory T cells with the phenotype CCR7-negative, CD127-positive, CD45RO-positive, and CD25-negative
Identifier: MP:0010851
Synonyms: decreased effector CD8-positive, alpha-beta memory T cell number; decreased effector CD8-positive, alpha-beta memory T lymphocyte number; decreased effector CD8-positive, alpha-beta memory T-cell number; decreased effector CD8-positive, alpha-beta memory T-lymphocyte number; decreased effector memory CD8-positive, alpha-beta T lymphocyte number; decreased effector memory CD8-positive, alpha-beta T-cell number
Parent terms: is a decreased CD8-positive, alpha-beta memory T cell number; is a abnormal effector memory CD8-positive, alpha-beta T cell number
